# HP_ABNORMALITY_OF_THE_MUSCULATURE_OF_THE_HAND

Organism: Homo sapiens
Source: MSigDB 2026.2.Hs, Human Phenotype Ontology

Abnormality of the musculature of the hand

Members (131):
AAAS, ACTA1, ADA2, ADAMTS15, ALS2, ARHGAP19, BICD2, BSCL2, CADM3, CAV3, CHCHD10, CHRNA1, COL13A1, COLQ, COMP, DCTN1, DHRS3, DST, DYSF, EIF4A3, EMILIN1, FBXO38, FBXW11, FGD4, FGFR2,
FLNA, FLNC, FXN, GARS1, GATA1, GBF1, GDAP1, GJB1, GMPPA, GNE, GTPBP2, GYG1, HARS1, HEATR3, HINT1, HNRNPA1, HOXA13, HSPB3, HSPB8, IDUA, ITPR3, JAG1, KANSL1, KIF1A, KLHL9,
LAMB2, LDB3, LEF1, LMNA, MAP3K7, MARS1, MATR3, MB, MFN2, MORC2, MPV17, MPZ, MYH7, NDC1, NEB, NEFL, NGLY1, PDK3, PLOD3, PMP22, PNPLA2, POLG, PRX, RAD51C, REEP1,
RPL11, RPL15, RPL18, RPL26, RPL27, RPL31, RPL35, RPL35A, RPL5, RPL8, RPL9, RPS10, RPS15A, RPS17, RPS19, RPS20, RPS24, RPS26, RPS27, RPS28, RPS29, RPS7, RRM1, RTN2, RYR1,
SALL4, SBF2, SCO2, SIGMAR1, SLC12A6, SLC25A21, SLC39A13, SLC52A3, SLC5A6, SNUPN, SPG11, SPTLC1, SQSTM1, STIM1, SVBP, TBX5, TFG, TIA1, TIMM8A, TK2, TNXB, TOP2B, TOP3A, TRAPPC11, TRIM2,
TRPV4, TSR2, TTN, UBAP2L, VCP, YARS1

Exact source: HP:0001421
